microRNA set: linc1509
Species: Mus musculus
Database: miEAA, NPInter precursor

microRNAs (2):
mmu-mir-223 mmu-mir-145a
